Rpd3L-Expanded complex
Gallus gallus, Gene Ontology annotations

A protein complex that contains a histone deacetylase and is part of the chromatin remodeling machinery. In Saccharomyces cerevisiae this complex contains the Rpd3p, Sin3p, Ume1p, Pho23p, Sap30p, Sds3p, Cti6p, Rxt2p, Rxt3p, Dep1p, Ume6p, Ash1p, Dot6p, Snt1, Sif2p, Set3p, Hos2p, Tos4p and Tod6p proteins.

Identifier: GO:0070210
Synonyms: Clr6-LE complex
Parent terms: is a histone deacetylase complex; part of nuclear chromosome; part of chromatin
Aspect: cellular component
Evidence codes: IBA biological aspect of ancestor

Genes annotated directly (2):
- KMT2E (lysine methyltransferase 2E): part of, IBA
- SETD5 (SET domain containing 5): part of, IBA
